inviable after spore germination, without cell division, with swollen, branched, elongated germ tube
Schizosaccharomyces pombe, PomBase single-locus phenotype annotations

A phenotype in which a spore germinates to produce an elongated germ tube that has a larger diameter and volume than normal and forms branches, and does not go on to form a viable dividing cell.

Identifier: FYPO:0003005
Synonyms: inviable after spore germination with elongated swollen branched germ tube; inviable after spore germination, without cell division, swollen, branched, elongated cell; inviable following spore germination with swollen, branched, elongated germ tube; inviable germinated spore with swollen, branched, elongated germ tube; lethal after spore germination, without cell division, with swollen, branched, elongated germ tube
Parent terms: is a inviable after spore germination, without cell division, with branched, elongated germ tube; is a inviable swollen elongated septated vegetative cell; is a inviable after spore germination, without cell division, with swollen elongated germ tube; is a inviable branched, swollen, elongated vegetative cell

Genes whose perturbation gives this phenotype (4):
- bgs1 (primary septum and spore wall linear 1,3-beta-glucan synthase catalytic subunit Bgs1): bgs1delta (deletion, microscopy) PMID:23697806
- byr4 (two-component GAP Byr4): byr4delta (deletion, microscopy) PMID:23697806
- myo2 (myosin II heavy chain myo2): myo2delta (deletion, microscopy) PMID:9182664
- sbg1 (actinomyosin ring linker protein Sbg1): sbg1delta (deletion, microscopy) PMID:23697806
